Organism: Mus musculus
Source: MSigDB 2026.2.Mm, Mammalian Phenotype Ontology

Members (14):
- Adnp (activity-dependent neuroprotective protein)
- Akr1c14 (aldo-keto reductase family 1, member C14)
- Ank3 (ankyrin 3, epithelial)
- Apc2 (APC regulator of WNT signaling pathway 2)
- Bicd2 (BICD cargo adaptor 2)
- Cend1 (cell cycle exit and neuronal differentiation 1)
- Dmrt3 (doublesex and mab-3 related transcription factor 3)
- Htt (huntingtin)
- Kcna2 (potassium voltage-gated channel, shaker-related subfamily, member 2)
- Mtmr2 (myotubularin related protein 2)
- Shank3 (SH3 and multiple ankyrin repeat domains 3)
- Snca (synuclein, alpha)
- Spast (spastin)
- Washc4 (WASH complex subunit 4)

Set: MP_LONG_STRIDE_LENGTH
increased average distance between steps
Exact source: MP:0010540
